Gene list: sympathetic ganglion
Species: Homo sapiens
Database: Harmonizome dataset TISSUES Experimental Tissue Protein Expression Evidence Scores
Description: Any of the aggregations of cell bodies of primarily adrenergic neurons of the sympathetic nervous system, including the ganglia of the sympathetic trunks, the intermediate ganglia, the prevertebral ganglia, and some ganglionic cells in the autonomic plexuses. (BRENDA Tissue and Enzyme Source Ontology, BTO_0001333)
Set type: tissue
Association: protein-tissue associations by integrating evidence from experimental studies
Measurement: association by data aggregation

Genes (10):
RPL37A, TMSB4XP8, VIM, RPS18, RPL41, UBC, APOD, S100A10, TMSB4X, TPT1
